ABalaa(WBbt:0006039)
Caenorhabditis elegans, WormEnrichr library Anatomic Associations WormBase 2018

Set type: genes associated with an anatomical structure

Genes (16):
- sdz-4 (F-box domain-containing protein)
- sdz-36 (SKN-1 Dependent Zygotic transcript)
- unc-40 (Netrin receptor unc-40)
- ceh-43 (Homeobox domain-containing protein;Homeobox protein ceh-43)
- egl-18 (Putative transcription factor egl-18)
- mes-3 (Polycomb protein mes-3)
- sun-1 (Sun domain-containing protein 1)
- lag-2 (Protein lag-2)
- inx-3 (Innexin-3)
- cnd-1 (Neurogenic differentiation factor 1)
- nhr-2 (Nuclear hormone receptor family member nhr-2)
- elt-6 (Transcription factor elt-6)
- plp-1 (Transcriptional activator plp-1)
- sdz-33 (F-box associated domain-containing protein sdz-33)
- scc-1 (Sister chromatid cohesion protein 1)
- mrg-1 (Mortality factor related protein 1)
